Organism: Homo sapiens
Source: Gene Ontology annotations
Aspect: biological process
Evidence codes: ISS sequence or structural similarity

Shown not to apply (2):
- TGFB1 (transforming growth factor beta 1): involved in, ISS
- TGFB3 (transforming growth factor beta 3): involved in, ISS

Further genes annotated to more specific terms (4):
- TGFBR1 (transforming growth factor beta receptor 1)
- TGFB2 (transforming growth factor beta 2)
- TGFBR2 (transforming growth factor beta receptor 2)
- ENG (endoglin)

GO term: regulation of epithelial to mesenchymal transition involved in endocardial cushion formation
Any process that modulates the frequency, rate or extent of epithelial to mesenchymal transition involved in endocardial cushion formation.
Identifier: GO:1905005
Parent terms: is a regulation of cardiac epithelial to mesenchymal transition
Regulates: regulates epithelial to mesenchymal transition involved in endocardial cushion formation
Child terms with annotated genes: negative regulation of epithelial to mesenchymal transition involved in endocardial cushion formation (1); positive regulation of epithelial to mesenchymal transition involved in endocardial cushion formation (4)
